# ENCEPHALOPATHY, ACUTE, INFECTION-INDUCED (HERPES-SPECIFIC), 10

Organism: Homo sapiens
Source: Rat Genome Database disease ontology annotations
Evidence codes: IAGP association of genotype and phenotype

Genes annotated directly (1):
- SNORA31 (small nucleolar RNA, H/ACA box 31): susceptibility, IAGP from OMIM

Identifier: DOID:9002973
Synonyms: ENCEPHALOPATHY, ACUTE, INFECTION-INDUCED (HERPES-SPECIFIC), SUSCEPTIBILITY TO, 10; HERPES SIMPLEX ENCEPHALITIS, SUSCEPTIBILITY TO, 7; IIAE10
Parent terms: is a Herpes Simplex Encephalitis; is a brain disease
